Gene-disease associations from all sources, text mining included, DisGeNET
Organism: Homo sapiens

Cap Myopathy, Tpm2-Related: TPM2
Cap polyposis: MUC5AC
Capillariasis: COX1
Capillaritis: AGTR1, CXCL10, RAPGEF5
Capillary Fragility: POMC, TSHR
Capillary Malformation Without Arteriovenous Malformation: RASA1, STAMBP
Capillary hyperpermeability: AZU1, HDLBP, SLBP, STAM2, HEBP1
Capillary thrombosis: CSF3, ADAMTS13
Capillary-venous malformation: KRIT1
Caplan Syndrome: HLA-A
Capnocytophaga canimorsus sepsis: ADAMTS13
Capsular cataract (disorder): GPX4
Carbamoyl Phosphate Synthase 1 Deficiency: CPS1, ASL, TMEM70
Carbohydrate Metabolism, Inborn Errors: PRKAG3
Carbohydrate deficient glycoprotein syndrome type 1o: DPM3
Carbohydrate deficient glycoprotein syndrome type 2k: TMEM165
Carbohydrate intolerance: GH1, HHEX, PROX1
Carbon Monoxide Poisoning: HMOX1, MBP, NOS1, XDH
Carboxypeptidase N Deficiency: CPN1
Carbuncle/furuncle: SLC9A6
Carcinoid Heart Disease: SST, CHGA
Carcinoid crisis: KNG1, SST
Carcinoid syndrome diarrhea: SST, CALR, TRIM21
Carcinoid tumor of intestine: SDHD, TP53, VHL, TMEM127
Carcinoid tumor, malignant: ESR1
Carcinoid tumour of the liver: SMUG1, MEN1
Carcinoma Metastatic to the Skin: AKT1, CFB, KRAS, YAP1, PICSAR
Carcinoma bone: CTTN, PTHLH
Carcinoma ex pleomorphic adenoma of lacrimal gland: IL6, STAT3
Carcinoma ex pleomorphic adenoma of parotid gland: CDKN2A, TP53
Carcinoma in situ of anus: MYC
Carcinoma in situ of bronchus: GDNF, BRF2
Carcinoma in situ of fallopian tube: ARNTL, PSD4, BRCA1
Carcinoma in situ of lung: RASSF1
Carcinoma in situ of penis: HBB
Carcinoma of anal canal: NME1, TP53, NQO1, SMUG1
Carcinoma of base of tongue: SMUG1
Carcinoma of glottis: TP53, TNFSF13
Carcinoma of the rectosigmoid junction: NM
Carcinoma of vocal cord: LYVE1
